# DNA endonuclease activity, producing 3'-phosphomonoesters

Organism: Dictyostelium discoideum
Source: Gene Ontology annotations
Aspect: molecular function
Evidence codes: TAS traceable author statement

Catalysis of the hydrolysis of ester linkages within deoxyribonucleic acids by creating internal breaks to yield 3'-phosphomonoesters.

Genes annotated directly (1):
- apeA (hypothetical protein): enables, TAS PMID:2580557

Further genes annotated to more specific terms (17):
DDB_G0267616, DDB_G0270642, DDB_G0270644, DDB_G0270850, DDB_G0270958, DDB_G0284139, DDB_G0284175, DDB_G0284227, DDB_G0284387, DDB_G0284507, DDB_G0289221, DDB_G0289407, DDB_G0290837, DDB_G0291033, DDB_G0295749, dnase2, mus81

Identifier: GO:0016889
Synonyms: endodeoxyribonuclease activity, producing 3'-phosphomonoesters; endodeoxyribonuclease activity, producing other than 5'-phosphomonoesters
Parent terms: is a DNA endonuclease activity; is a hydrolase activity, acting on ester bonds
Child terms with annotated genes: deoxyribonuclease II activity (11); crossover junction DNA endonuclease activity (6)
